# negative regulation of matrix metallopeptidase secretion

Organism: Rattus norvegicus
Source: Gene Ontology annotations
Aspect: biological process
Evidence codes: IDA direct assay; IMP mutant phenotype; ISO sequence orthology

Any process that stops, prevents or reduces the frequency, rate or extent of matrix metallopeptidase secretion.

Genes annotated directly (3):
- Ifnb1 (interferon beta 1): involved in, IDA PMID:15222694
- Cd200 (Cd200 molecule): involved in, ISO
- Idh2 (isocitrate dehydrogenase (NADP(+)) 2): involved in, IMP PMID:22105553

Genes annotated directly: acts upstream of, ISO (5):
- Mir146a (microRNA 146a)
- Mir199a2 (microRNA 199a-2)
- Mir19a (microRNA 19a)
- Mir19b1 (microRNA 19b-1)
- Mir19b2 (microRNA 19b-2)

Identifier: GO:1904465
Synonyms: down regulation of matrix metallopeptidase secretion; down regulation of MMP secretion; down-regulation of matrix metallopeptidase secretion; down-regulation of MMP secretion; downregulation of matrix metallopeptidase secretion; downregulation of MMP secretion
Parent terms: is a negative regulation of protein secretion; is a regulation of matrix metallopeptidase secretion
Regulates: negatively regulates matrix metallopeptidase secretion
